Organism: Canis lupus familiaris
Source: Gene Ontology annotations
Aspect: biological process
Evidence codes: IEA electronic annotation

Genes annotated directly (3):
- MYADM (myeloid associated differentiation marker): involved in, IEA
- NPC1 (NPC intracellular cholesterol transporter 1): involved in, IEA
- PPT1 (palmitoyl-protein thioesterase 1): involved in, IEA

Further genes annotated to more specific terms (11):
CAV1, NAXE, CAV3, IQGAP1, CAV2, CLN3, FA2H, PTPRC, ILK, LRCH4, PACSIN2

GO term: membrane raft organization
A process that is carried out at the cellular level which results in the assembly, arrangement of constituent parts, or disassembly of membrane rafts, small (10-200 nm), heterogeneous, highly dynamic, sterol- and sphingolipid-enriched membrane domains that compartmentalize cellular processes.
Identifier: GO:0031579
Synonyms: lipid raft organization; membrane raft organisation
Parent terms: is a membrane organization
Child terms with annotated genes: membrane raft assembly (7); membrane raft distribution (2); plasma membrane raft organization (8)
